Nicotinamide
Homo sapiens, Probes & Drugs

Targets (10):
- FAAH (fatty acid amide hydrolase): biochemical pActivity 5.48
- FGF6 (fibroblast growth factor 6): biochemical pActivity 4.04
- PARP1 (poly(ADP-ribose) polymerase 1): binding agent; biochemical pActivity 4.3
- SARM1 (sterile alpha and TIR motif containing 1): cellular pActivity 4.36
- SIRT1 (sirtuin 1): biochemical pActivity 4.3; cellular pActivity 4.14
- SIRT2 (sirtuin 2): biochemical pActivity 4.6; cellular pActivity 4.98
- SIRT3 (sirtuin 3): biochemical pActivity 4.52; cellular pActivity 5.21
- SIRT4 (sirtuin 4): cellular pActivity 4.89
- SIRT5 (sirtuin 5): biochemical pActivity 4.44
- SIRT6 (sirtuin 6): biochemical pActivity 4.35
